microRNA: mmu-miR-669n
Species: Mus musculus
Database: DIANA-TarBase v9

Targets supported by HITS-CLIP (685):
Xpr1 Znrf3 mt-Cytb Dmtf1 Ap2a2 Etf1 Zbtb25 Kdelr2 Hs3st3b1 Epas1 Dnmt3a Msi2 Txlna Clock Spty2d1 Oxr1 Mif4gd Kmt2d Fem1c Fip1l1 Serbp1 Adipor2 Tnrc6c Rbbp4 Zfp592
Top1 Sacs Usp31 Rnf181 Cse1l Add3 Ier3 Arhgef18 Cdc7 Insr Rasgrp1 Vps54 Zfp62 E2f8 Tgfbr2 Cep170 Kifap3 Etv6 Prkag2 Ccnt1 Dipk1a Ptch1 Trp53inp1 Stk24 Fbxw7
Fam117b Cpsf6 Tmsb10 Myo9a Kmt2a Kdm1a Kdm2a H2-K1 Dhx36 Foxo4 Csnk1a1 Brd1 Jdp2 Atp6v1c1 Rhoq Orc5 Ddx3y Smarcc1 Clcc1 C1qbp Dennd4b Srebf2 Cdk8 Ndufab1 Rnf111
Nrip1 Lrch1 Myh9 Utrn Bcl3 Laptm4a Rnf6 Cog3 Rbbp6 Cops2 Hdac4 Sf3a3 Rab12 Zbtb34 Snx27 Rab11fip2 Prpf38b Akirin1 Numa1 Raph1 Zfp157 Prkx Zkscan3 Nfatc3 Mrps24
Abi1 Ep400 Maff Mast2 Atg14 Ints1 Pabpc1 Ndufs4 Glg1 Cdc25b Stx16 N4bp2l2 Gpbp1l1 Brd10 Tmem170b Cdk5r1 Ccna2 Pcmt1 Tnfrsf4 Marchf6 Trip12 Acp5 Spag9 Inhba Hipk1
Calm1 Faap24 Zdhhc17 Usp8 Arap2 Map3k1 Sepsecs Arl8b Spcs2 Lrr1 Wasl Myc Adss2 Vps29 Lrba Mapre2 Ndufv3 Slc38a1 Zbtb33 Abce1 Tex30 Atxn7 Vapa Jarid2 Ammecr1l
Atad2b Pex3 Adnp Zfp831 Fbxo3 Trim33 Lyst Prkch Psmd7 Dhx33 Zfp943 Clk4 Prkcq Dnajc7 Calhm6 Ifngr2 Pde4b Golph3 Rsf1 Ltbp3 Casp3 Stat3 Samtor Sertad2 Vezf1
Rnf220 Itch Rb1cc1 Actr2 Elf1 Ctnnb1 Nt5dc1 Heatr1 Prpf40a Plrg1 Adrb2 Rnf34 Mex3b B4galt5 Pttg1ip Xiap Cep120 Rps26 Nt5e Zfp729b Arih1 Taf1 Kpnb1 Kmt5b Ckap2l
Parp14 Ptpn4 Dennd4a Nsd1 Dvl1 Yme1l1 Nr4a3 Eif4g3 Gng5 Birc6 Aff3 Rc3h2 Dpp4 Hnrnpk Shprh Taf15 Abhd10 Ube2j1 Wdr3 Ube3a Prkcd Fubp1 Far1 F3 Uhrf2
Marcks Brms1l Vapb Acbd5 Rpap2 Dctn6 Ggnbp2 Cd24a Cd28 Sphk2 Bbx Zfp738 Ppp6c Ncaph Fbxo8 Abhd17c Zc3h14 Birc3 Ago2 Iars1 Cltc Sun2 Cs Pole Bcor
Edem1 Srpk1 Rcor1 Arpc2 Srp68 Fam120a Ppp2ca Dolk Usp45 Jmjd8 Utp11 Rnf214 Hp1bp3 Thoc2 Vma22 Cul3 Tcf12 Tes Bach2 Ppil1 Gse1 Hmbox1 Gnb1 Per1 Prpf8
Cul7 Akap10 Jade1 Insig2 Marf1 Huwe1 Gpr171 Gmfb Atr Dync1i2 Slc17a6 Zfp654 Adar Rev3l Tab2 Cul1 Prim2 Hsp90b1 Gnpda2 Phaf1 Abcb9 Zc3h12d Wnk1 Fxr1 Cert1
Atosb Ncor1 Adprs Mapk1 Arf6 Samsn1 Tnrc6a Ric8b Psmd12 Tspan5 Tnrc6b Cyld Cstf2 Arl1 Sh3bp5 Btg1 Ncoa2 Exoc4 Rest Cth Atrn Zfp763 Ccnt2 Atp2a2 Cap1
Celf2 Stk26 Cbl Arhgap17 Tap1 Mis18bp1 Mex3c Map4k3 Irf4 Fam222a Usp15 Cdkn1b Hnrnph1 Tmem106b Eif3c Kdm4b Fbxl14 Ints6 Ptprc Taok2 mt-Nd2 Hus1 Cdc27 Zfp87 Cdk19
Pum1 Lcor Ubl3 Atxn2l Ero1a Herpud2 Blzf1 Zmym4 4921524J17Rik Flna Cct5 Rapgef2 Ctdp1 Clpb Kdm7a Foxj3 Map4k4 Lrrc8c Tlk1 Slc16a3 Dctn4 Spock2 Taok1 Naa25 Cdk1
Mbd6 Inpp5a Mrps10 Ppig Srbd1 Sec13 Apaf1 Tmem70 Zfp281 Pcf11 Slc16a6 Lnpep Blmh Brd8 Hipk3 E2f3 Dyrk1a Cdk17 Npc2 Arhgef1 Ccr4 Mgat4a Mtmr10 Zfp148 Ubr4
Zfp719 Tiam1 Kpna3 Mybl1 Tmx3 Rfx3 Med13l Dnm1l Ddr1 Csde1 Dnajc11 Trp53 Zfp949 Setd2 Thada Psmd1 Plekhm2 Rnf2 Acap2 Znhit6 Kctd9 4930503L19Rik Hspa4 Ube2d1 Tmem131
Cog8 Casc3 Dhx15 Cul4a Ube2g2 Cdc42 Zhx2 Fam133b Gm10033 Gpd2 Hivep3 Gars1 Ssbp4 Son Tln1 Plaa Nsd3 G3bp2 Pdzd8 Mat2b Ticrr Clint1 Kansl1l Rbm7 Eif3a
Anapc4 Hapstr1 Pafah1b1 Izumo1r Lsm12 Ythdf3 Tmed7 Cct3 Aebp2 Gpatch8 Mbnl1 Dennd6a Zfp512b Zfp871 Qser1 Slc2a3 Klf13 Ms4a4c Myo10 Snw1 Prmt5 Ubxn7 Rapgef6 Pik3c2b Iqgap2
Yod1 Ankrd17 Mier1 Brwd3 Mysm1 G2e3 Ccdc167 Fcho2 Lonrf3 Ripor2 Ppp6r3 Zfp260 Rpa2 Prep Inpp4b Sav1 Lipe Lnx2 Zfp644 Ncoa6 H2-T23 Fam117a Kifbp Iqgap1 Ldb1
Polr2a Alkbh5 Ly6a Atp6v1h Inpp5f Cenpe Ino80d Sptbn1 Ckap5 Rad21 Rngtt G6pdx Psma6 Herc4 Snx13 Gpr174 Smchd1 Wdhd1 Kpna4 Hcfc1 Nup93 Selenof Dcbld1 Dcaf7 Tbc1d23
Socs3 Sbf2 Frrs1 Mpp7 Cbx6 Aplp2 Nek7 Lpp Lamp1 Bclaf1 Stk38 Setbp1 Sell H2bc14 Suz12 Matr3 Sp3 Sec22b Strn3 Ksr1 Stat4 Fmr1 Bcl11b Kmt2c Ppfia1
Chd4 Ivns1abp Nckap1l Mideas Ap5m1 Tnks2 Zbtb14 Akap13 Cpeb2 Rad50 Nin Dhx9 Stil Glcci1 Kdsr Uqcr10 Tnpo3 Vps39 Myo9b Kbtbd2 Macf1 Nus1 Zcchc9 Ppil2 Ankrd12
Baz1a Fkbp5 Zfp800 Csnk2b Ep300 Appbp2 Fam91a1 Nptn Ifnar1 Rsrp1 Tram1 Aurkb Tbl1xr1 Csnk1g3 Angptl2 Lonrf1 Lin54 Kmt2e Hnrnph2 Arpp19 Zfp85 Clcn5 Rgs1 Hmgcr Smad3
Nck1 Mrpl13 Myb Rab6a Hdlbp Antxr2 Slc25a46 B3gnt2 Ccnb2 Rnf38 Adgrl2 Med13 Spry1 Atxn7l1 Filip1l Syt11 Ankrd11 Btbd8 Phip Ppp3cb Mga Creb1 Otud7b Smarcc2 Rictor
Kif20a Pura Phf20 Oga Pkn2 Prdm1 Dnajc16 Arid4b Nr4a2 Tmem245 Pik3ca Ccne2 Galnt3 Ikzf3 Scaf4 Map2k3 Krit1 Git1 Gbp4 Nop58 Skil Bptf Marchf2 Msh6 Fbxo21
Stat1 Vps41 Snx12 Rbm3 Zfpm1 Herc2 Nfatc1 Irf2bp2 Nipal4 Stag2 Camsap2 Snrnp200 Dhx30 Lims1 Kif5b Cyrib Ubqln2 Nbeal2 Patl1 Hcfc2 Gcc2 Mtmr3 Mef2a Lats1 Dock11
Ip6k2 Med14 Dennd4c Mkln1 Gart Traf2 Kctd12 Rbm26 Rab7 Rfx7
